Organism: Gallus gallus
Source: Gene Ontology annotations
Aspect: molecular function
Evidence codes: IEA electronic annotation

Genes annotated directly (1):
- HNRNPU (heterogeneous nuclear ribonucleoprotein U): enables, IEA

GO term: poly(C) RNA binding
Binding to a sequence of cytosine residues in an RNA molecule.
Identifier: GO:0017130
Synonyms: poly(rC) binding
Parent terms: is a poly-pyrimidine tract binding
